Organism: Homo sapiens
Source: TFLink, small-scale evidence

Targets (10):
- MYC (MYC proto-oncogene, bHLH transcription factor): chromatin immunoprecipitation assay, inferred by curator [GTRD, ReMap, TRRUST]; PMID 29087512, 29126285, 27924024, 9797456
- TERT (telomerase reverse transcriptase): chromatin immunoprecipitation assay, inferred by curator [GTRD, ReMap, TRRUST]; PMID 27924024, 29087512, 29126285, 12941894
- PTPA (protein phosphatase 2 phosphatase activator): chromatin immunoprecipitation assay, inferred by curator [GTRD, ORegAnno, ReMap]; PMID 22951020, 29126285, 27924024, 26578589
- SERF2 (small EDRK-rich factor 2): chromatin immunoprecipitation assay, inferred by curator [GTRD, ORegAnno, ReMap]; PMID 22951020, 29126285, 27924024, 26578589
- NPRL3 (NPR3 like, GATOR1 complex subunit): chromatin immunoprecipitation assay, inferred by curator [GTRD, ORegAnno, ReMap]; PMID 22951020, 29126285, 27924024, 26578589
- FMR1 (fragile X messenger ribonucleoprotein 1): chromatin immunoprecipitation assay, inferred by curator [FANTOM4_via_DoRothEA, GTRD, ReMap]; PMID 29126285, 27924024, 15175277, 20211142
- FASLG (Fas ligand): inferred by curator [TRRUST]; PMID 29087512, 10734130
- ODC1 (ornithine decarboxylase 1): chromatin immunoprecipitation assay, electrophoretic mobility shift assay, inferred by curator [GTRD, HTRI, ReMap, TRRUST]; PMID 29126285, 8262968, 27924024, 29087512, 22900683
- AR (androgen receptor): chromatin immunoprecipitation assay, inferred by curator [FANTOM4_via_DoRothEA, GTRD, ReMap]; PMID 29126285, 27924024, 20211142, 10551783
- BRD7 (bromodomain containing 7): chromatin immunoprecipitation assay, inferred by curator [GTRD, ReMap, TRRUST]; PMID 29126285, 29087512, 19111069, 27924024

Transcription factor: MAX (MYC associated transcriptional regulator X)
